Organism: Homo sapiens
Source: Enrichr library PFOCR Pathways 2023
Set type: genes read from a pathway figure of a published paper
Resource: https://pfocr.wikipathways.org/

Genes (10):
- SMAD3 (SMAD family member 3)
- INS2
- SMAD4 (SMAD family member 4)
- INSR (insulin receptor)
- PDK2 (pyruvate dehydrogenase kinase 2)
- PTEN (phosphatase and tensin homolog)
- IGF1 (insulin like growth factor 1)
- INS (insulin)
- PDK1 (pyruvate dehydrogenase kinase 1)
- MST1 (macrophage stimulating 1)

Gene set: PMC6311798 F1
Study: PMC6311798
